# ZNF525

Organism: Homo sapiens
Source: miEAA, NPInter mature

microRNAs (8):
hsa-miR-146a-3p, hsa-miR-146b-5p, hsa-miR-320b, hsa-miR-320c, hsa-miR-320d, hsa-miR-335-3p, hsa-miR-384, hsa-miR-4429
